Organism: Homo sapiens
Source: miEAA, miRPathDB GO Molecular function mature

microRNAs (113):
hsa-miR-15a-5p, hsa-miR-214-3p, hsa-miR-580-3p, hsa-miR-877-5p, hsa-let-7b-5p, hsa-miR-125a-5p, hsa-miR-543, hsa-miR-378a-3p, hsa-miR-615-3p, hsa-miR-107, hsa-miR-668-3p, hsa-miR-218-5p, hsa-miR-33a-5p, hsa-miR-346, hsa-miR-15b-5p, hsa-miR-155-5p, hsa-miR-6835-3p, hsa-miR-6081, hsa-miR-200b-3p, hsa-miR-374c-3p, hsa-miR-497-5p, hsa-miR-145-5p, hsa-miR-141-3p, hsa-miR-423-5p, hsa-let-7a-3p,
hsa-miR-424-5p, hsa-miR-92a-1-5p, hsa-miR-182-5p, hsa-miR-4708-3p, hsa-miR-30c-5p, hsa-miR-2110, hsa-miR-181a-5p, hsa-miR-101-3p, hsa-miR-99a-5p, hsa-miR-4671-5p, hsa-miR-98-3p, hsa-miR-494-3p, hsa-miR-2277-5p, hsa-miR-135a-5p, hsa-miR-449a, hsa-miR-200c-3p, hsa-miR-5701, hsa-miR-206, hsa-miR-381-3p, hsa-miR-21-5p, hsa-miR-27b-3p, hsa-miR-29b-3p, hsa-miR-3158-5p, hsa-miR-139-5p, hsa-let-7c-5p,
hsa-miR-342-5p, hsa-let-7a-5p, hsa-miR-100-5p, hsa-miR-33b-5p, hsa-miR-222-3p, hsa-miR-16-5p, hsa-miR-1185-2-3p, hsa-miR-31-5p, hsa-miR-93-3p, hsa-miR-181b-5p, hsa-miR-96-5p, hsa-miR-4693-5p, hsa-miR-199a-3p, hsa-miR-6507-3p, hsa-miR-203a-3p, hsa-miR-17-5p, hsa-miR-27a-3p, hsa-let-7c-3p, hsa-miR-26a-5p, hsa-miR-374a-5p, hsa-miR-6880-3p, hsa-miR-6809-5p, hsa-miR-149-5p, hsa-miR-195-5p, hsa-miR-23b-3p,
hsa-miR-34b-5p, hsa-miR-1181, hsa-miR-34a-3p, hsa-miR-29c-3p, hsa-miR-199a-5p, hsa-miR-193b-3p, hsa-miR-196b-5p, hsa-miR-200a-3p, hsa-miR-3680-3p, hsa-miR-205-5p, hsa-miR-126-3p, hsa-miR-19a-3p, hsa-miR-92a-3p, hsa-miR-223-3p, hsa-miR-324-5p, hsa-let-7f-2-3p, hsa-miR-1185-1-3p, hsa-miR-22-3p, hsa-miR-16-1-3p, hsa-miR-548at-5p, hsa-miR-429, hsa-miR-29a-3p, hsa-miR-23a-3p, hsa-miR-18a-5p, hsa-miR-488-5p,
hsa-miR-125b-5p, hsa-miR-138-5p, hsa-miR-9-5p, hsa-miR-1253, hsa-miR-34a-5p, hsa-miR-2681-5p, hsa-miR-670-5p, hsa-miR-198, hsa-miR-221-3p, hsa-miR-1-3p, hsa-miR-4750-3p, hsa-miR-142-5p, hsa-miR-4642

microRNA set: transcription factor binding
